Organism: Homo sapiens
Source: ChEA3 tissue library, muscle
Content: genes co-expressed with the factor in samples of this tissue

Co-expressed genes (300):
ZNF470, ZNF426, ALPK1, ARHGAP28, ZNF225, ZNF224, SECISBP2L, ZNF347, NAALADL2, ZNF765, NBPF9, VPS13B, TBCK, ZNF621, EFHC1, SLC38A6, PUS7L, PPIP5K2, ZNF354C, ZNF37A, ZNF667, ZNF780A, MCM9, ZNF549, STXBP4,
ZNF528, ZNF585B, CASP8, ZNF829, PIK3C3, ZNF717, CCDC144BP, TTC39B, ZNF37BP, ABRAXAS1, ZNF766, APOL4, FAM120C, ZNF557, TCAF2, IMPG2, NEGR1, NOX5, ZNF562, THUMPD1, ZNF813, GPALPP1, ATM, GK5, DNAH5,
ZNF736, CACNB4, CA5B, ZNF616, MTAP, ZNF525, RSPRY1, RNASEL, ZNF773, ZNF556, RP11-47I22.4, ZNF891, TRIM4, CDKL5, CCDC144A, ZNF675, FAM106A, PRDM5, CLN5, SCD5, METTL8, ZNF430, DISP2, HSD17B2, ZFP14,
SANBR, DNAH7, NAPG, GSG1, TYW5, SLC28A2, NPHP3, LRRC74B, SFT2D2, C12orf76, ZNF788P, UGT1A1, RP5-1000K24.2, PHLPP2, TBC1D32, PDE12, LINC02898, SLC35A3, ZNF605, INTS6, PCNX4, WHAMMP3, RP11-526A4.1, EYS, DDHD1,
UGGT2, HELB, HTRA4, ZNF506, SHC4, DRAXIN, C2orf81, NPFFR1, LINC00680, TCTN1, ZNF234, MR1, TFPI, ZNF439, ZNF665, ANGEL2, CYP27C1, HLA-L, TMEM106B, KRABD5, ZNF26, ZNF486, SPEF2, ZNF559, THADA,
EPPIN, ZNF283, RP11-749H20.3, HTN3, ZNF493, FER, SRD5A1, ZNF490, POLK, FAM227A, ZNF519, REV3L, SBF2, CFAP69, KCNE4, ADH4, NEDD4, SPATA6L, RP11-124L9.2, MOSPD2, NME7, KIR3DX1, RILPL2, CCDC148, INTU,
KCTD18, ZDHHC15, CCDC144CP, TEX9, TSPAN10, SACK1F, AP002962.1, NWD1, SPTLC3, AGO3, ZNF623, ATP9B, ZNF471, TPTE2P2, ALG9, SRGAP2C, RGR, C2CD3, NIBAN3, SLC35E3, RP11-307A17.2, ZNF280D, HYDIN2, USP33, ZNF568,
ODF2L, RP11-153I24.5, C12orf42, AL023806.1, RP11-153M7.3, C8orf34, SLFN12L, LRRC57, CYP4F8, OLA1P3, AGBL2, CYB5R4, SCART1, EFCAB12, REDIC1, OR7E94P, RP5-1063M23.3, DNAI4, RP11-226E21.4, KIAA2012, TRPM3, ADAMTSL3, PPP5D1P, RP11-402K9.1, SLC30A4,
KLRD1, SMAD2, TPH2, CCDC30, SSTR2, QTMAN, PEX26, CRYBB2P1, TTC6, ZNF670-ZNF695, ADGRF1, AC063976.7, ZKSCAN3, CEP126, PFN1P2, ZSCAN30, PLEKHD1, EFCAB3, EFCAB6, FAM217A, KYNU, RPAP2, GALR1, TRIM38, DNM1P46,
GRM4, ZNF583, CECR7, SYCP1, INPP5B, CA5A, RAD51D, POU5F2, PEAK1, CTC-281F24.3, ZNF440, SLC4A8, XKR9, FRK, ZNF101, BP-21201H5.1, LCLAT1, ALG10B, AC073065.3, WDPCP, RFTN2, LDHAL6CP, PIK3C2G, NADSYN1, ACBD7,
AC008072.1, ANKRD36BP2, CCDC169, ZNF793, KCNJ15, BTBD19, B4GALNT2, ZNF626, XAF1, ARHGAP15, CNOT2, LY9, ERVW-1, ASB3, UNC80, GLIPR1L2, USP8, PLPP2, SLC14A2, KLRK1, RUFY2, NANOG, PGBD2, SULT1C5P, BLOC1S6,
CCDC90B, SCAI, HTN1, KPNA5, SLC44A3-AS1, NAV3, PACRGL, CCDC122, RP11-10O17.1, FOXL2NB, TRPM7, ZNF480, ZNF529, OR7D2, FTO, IGFL4, SULT1B1, FRRS1L, ZNF429, ALG11, TMEM212, FCRL5, GYG2P1, ZNF660, ZC3H11D

Transcription factor: ZNF558 (zinc finger protein 558)
